# MP_SHORT_VERTEBRAL_BODY

Organism: Mus musculus
Source: MSigDB 2026.2.Mm, Mammalian Phenotype Ontology

reduced length of the main cylindrical portion of the vertebra ventral to the vertebral canal

Members (8):
- Cacna2d2 (calcium channel, voltage-dependent, alpha 2/delta subunit 2)
- Col1a1 (collagen, type I, alpha 1)
- Fgfr3 (fibroblast growth factor receptor 3)
- Foxc2 (forkhead box C2)
- Hgs (HGF-regulated tyrosine kinase substrate)
- Lasp1 (LIM and SH3 protein 1)
- Notch2 (notch 2)
- Thra (thyroid hormone receptor alpha)

Exact source: MP:0004706
